DNA-templated transcription initiation
Macaca mulatta, Gene Ontology annotations

The initial step of transcription, consisting of the assembly of the RNA polymerase preinitiation complex (PIC) at a gene promoter, as well as the formation of the first few bonds of the RNA transcript. Transcription initiation includes abortive initiation events, which occur when the first few nucleotides are repeatedly synthesized and then released, and ends when promoter clearance takes place.

Identifier: GO:0006352
Synonyms: DNA-dependent RNA polymerase complex assembly at promoter; DNA-dependent transcription, initiation; DNA-templated transcription, initiation; initiation of DNA-dependent transcription; initiation of transcription, DNA-dependent
Parent terms: is a RNA biosynthetic process; part of DNA-templated transcription
Child terms with annotated genes: DNA-templated transcriptional start site selection (1); transcription initiation at RNA polymerase I promoter (8); transcription initiation at RNA polymerase II promoter (117); transcription initiation at RNA polymerase III promoter (21); transcription initiation at mitochondrial promoter (4); transcription preinitiation complex assembly (32)
Aspect: biological process
Evidence codes: IBA biological aspect of ancestor; IEA electronic annotation

Genes annotated directly (1):
- BRF1 (BRF1 RNA polymerase III transcription initiation factor subunit): involved in, IEA; IBA

Genes annotated directly: involved in, IEA (22):
TAF7 RSF1 AK6 SMARCA5 CRCP TAF4 TAF6 POLR2D TAF1L POLR1F TAF4B TAF9B POLR3H POLR2G TAF1 TAF10 TAF12 BRF2 ASL TAF9 NCOA6 TAF5

Genes annotated directly: involved in, IBA; IEA (4):
TBPL2, TBP, GTF2B, TBPL1

Further genes annotated to more specific terms (132):
INTS2, SMARCD1, TAF1B, POLR1C, TAF6L, TFB2M, GLYR1, INTS11, INTS8, GTF2A1L, MYOCD, POLR2C, POLR3B, AICDA, MEN1, GTF3C1, CTCFL, SGF29, PRMT3, GTF3C5, GTF2F2, MNAT1, F7HPQ9, ZNHIT1, UBTF,
GTF3C6, POLR2E, POLR2B, POLRMT, KAT8, NOC2L, PADI2, ATAD2, POLR2F, SIRT7, TFAM, GTF2H3, TAF8, POLR3D, POLR3G, GTF3C3, GTF2E1, ATF2, ARID5B, ASH2L, INTS14, F7HPQ7, CDK7, HEMK2, TAF2,
INTS12, APEX1, INTS9, TAF7L, SPI1, INTS4, INTS7, ELOB, INTS10, GTF2A1, GTF2H2, TAF11, SMARCB1, KAT7, TRMT112, POLR2H, TAF3, INTS13, ESR1, SPHK2, TET1, ELOC, CAVIN1, DPY30, FAM47E,
TP53, PHF2, GTF2H1, POLR3A, RRN3, CCNH, INTS3, SNAPC5, APOBEC2, TET2, VPS72, RBX1, EGR1, TAF1C, A0A1D5RDF2, NXPE3, EP300, GTF3C4, INTS15, SMARCA4, BDP1, INTS1, TFB1M, GTF2H4, ERCC3,
ERCC2, MACROH2A1, POLR2J, ELOA, POLR3F, KDM5A, PPP2R1A, POLR2I, MED8, OGG1, GTF2H5, ATAD2B, BRD7, GTF2A2, GTF2F1, MAZ, A0A1D5Q9P6, GTF2E2, INTS5, RBBP5, GTF3C2, KMT2A, POLR1G, TAF13, WBP2,
WDR5, POLR3E, LOC713490, INTS6, POLR3C, ARMC5, POLR1E
